skeletal muscle myosin thick filament assembly (GO:0030241)
Homo sapiens, miEAA, GO Annotations indirect mature

microRNAs (48):
hsa-miR-106a-3p, hsa-miR-1182, hsa-miR-122-5p, hsa-miR-1237-5p, hsa-miR-1267, hsa-miR-1273h-5p, hsa-miR-128-1-5p, hsa-miR-128-2-5p, hsa-miR-1296-3p, hsa-miR-130a-3p, hsa-miR-130b-3p, hsa-miR-1322, hsa-miR-144-3p, hsa-miR-26a-5p, hsa-miR-301a-3p, hsa-miR-301b-3p, hsa-miR-30b-3p, hsa-miR-30c-1-3p, hsa-miR-30c-2-3p, hsa-miR-3135b, hsa-miR-3652, hsa-miR-3666, hsa-miR-367-5p, hsa-miR-3689a-3p, hsa-miR-3689b-3p,
hsa-miR-3689c, hsa-miR-4295, hsa-miR-4423-5p, hsa-miR-4430, hsa-miR-4447, hsa-miR-4472, hsa-miR-4481, hsa-miR-4488, hsa-miR-454-3p, hsa-miR-4697-5p, hsa-miR-4745-5p, hsa-miR-504-3p, hsa-miR-593-3p, hsa-miR-6501-5p, hsa-miR-660-5p, hsa-miR-6779-5p, hsa-miR-6780a-5p, hsa-miR-6781-5p, hsa-miR-6788-5p, hsa-miR-6846-5p, hsa-miR-6848-5p, hsa-miR-744-3p, hsa-miR-887-5p
